Organism: Saccharomyces cerevisiae S288C
Source: Gene Ontology annotations
Aspect: molecular function
Evidence codes: EXP inferred from experiment; IDA direct assay; IEA electronic annotation

Genes annotated directly (3):
- TAD1: enables, EXP PMID:9707437; IEA
- TAD2 (tRNA(adenine34) deaminase): enables, IDA PMID:10550050
- TAD3 (Tad3p): enables, IDA PMID:10550050

GO term: tRNA-specific adenosine deaminase activity
Catalysis of the reaction: adenosine + H2O = inosine + NH4+, in a tRNA molecule.
Identifier: GO:0008251
Synonyms: tRNA-adenosine deaminase activity
Parent terms: is a adenosine deaminase activity; is a catalytic activity, acting on a tRNA
Child terms with annotated genes: tRNA-specific adenosine-37 deaminase activity (1); tRNA-specific adenosine-34 deaminase activity (1)
